# FOXD4L4 (forkhead box D4 like 4)

Organism: Homo sapiens
Source: ChEA3 tissue library, skin
Content: genes co-expressed with the factor in samples of this tissue

Co-expressed genes (300):
GSX1, RP11-216N14.5, PCDHA2, EFCC1, SLC6A10P, MED15P8, RP11-98J23.1, APC2, KLHDC8A, LY6H, AQP7P1, AC090774.2, GRAMD4P4, NCAN, AL589743.1, FP325317.1, FAR2P4, EN2, AQP7P3, CNTFR, POU3F2, ST8SIA2, MYH13, RP11-344E13.1, CSPG4P10,
PRTG, LRRC4B, GBX2, SNX18P12, TUBB8P1, OR8F1P, DPYSL5, RP11-1023L17.2, BMS1P13, SOX1, NF1P8, RP11-601H16.1, SYTL5, PCDHA3, PCDHA8, CRB2, SUCLA2P2, RP11-467M13.3, PES1P1, PAQR6, NBPF5P, HERC2P3, AKAP8P1, CTD-2269E23.3, POU3F4,
RP11-335E8.1, MYH4, RP11-299H22.3, ATXN3L, OR10D3, MZF1, OR51M1, SOX5, SORCS1, GS1-600G8.4, OR8D1, RP11-42L13.3, SCRT1, OR51I1, SRSF1P1, SOX3, AC073091.2, AQP7, PIP5K1B, EIF3FP1, CELF3, OR8G2P, NEUROG2, PAX7, NKAIN4,
OR6L2P, OR8B8, PCDH19, OR8B4, OR8D2, OR52D1, AC104389.31, OR51Q1, AQP7P2, NUTM2G, AC000374.1, ALK, ACTBL2, OR51B6, OR51I2, OR51B2, RP13-492C18.2, OR51B3P, OR8X1P, CICP14, RP11-275A14.1, CPNE4, OR8B2, VENTXP5, SMOC1,
BAGE2, NES, MED15P1, RP11-236F9.2, AC009310.1, DUXAP9, RP11-536C10.10, FOXO3B, OR51B8P, COL19A1, DPY19L3, CCDC144NL, SALL4P1, MYH1, CACNG4, TMEM151B, BSN, WASH5P, SEMA5B, PCDHA7, TPTE, OR8B6P, MTAP, DNM1P51, CNPY1,
TMPRSS5, AC136616.1, RP11-697E23.1, OR8G3, MED15P7, KCNC1, OR8B10P, RP11-262H14.5, EYA4, CTNND2, SNX18P13, GTF2IP13, POTEG, RP11-574E24.3, HNRNPUP1, TP53TG5, OR8G1, OR51J1, OR8C1P, RP11-419C19.1, PMPCAP1, LRRTM3, NFYAP1, DPYSL4, RFX4,
ST6GALNAC5, CTD-2269E23.2, WDR27, POTEI, RP11-419C19.3, DNHD1, POTEE, RPL32P14, RPP40P1, CTXN1, EPHA3, GRIA2, GOLGA2P11, HERC2P2, ZNF48, OR8A2P, RP11-378I6.3, TAAR3P, ZXDC, DMRTA1, RP11-378I6.2, RP11-702C7.1, IGDCC3, ASCL1, RP11-381O7.3,
WI2-88277B6.1, MACROH2A2, PEG10, SPRY2, OR51A10P, CTC-281F24.5, PHB2, BRD9, LRRC55, ACKR5, TUFMP1, SLFNL1, ADGRA1, DPY19L2P2, FAR2P1, SPATA31C2, PDCD11, ANKRD30A, AACSP1, FOXP4, POU3F3, CES3, ILDR2, CLPSL1, CHD4,
GRAMD4P2, RP11-848G14.5, FAM78B, ADGRV1, SLITRK5, DTX4, RP11-460N11.2, NF1P6, NTN3, FOXR2, POTEH, BASP1P1, TTYH1, SOX11, SPSB4, FAM186B, SLC5A3, RP11-1221G12.2, BNIP3P4, TXNL1P1, RNASEH1P1, OGT, UHRF2, RP11-506H20.2, RP11-1415C14.3,
PCDHA6, ZNF355P, MMP16, CCAR2, RP11-206P5.2, RP13-146A14.1, TOX3, MED9, IGFBPL1, RYR2, MSI2, ILF3, DNM1, RHPN1, SLC16A6P1, TRRAP, PDPR, AL121578.5, PHACTR2P1, GREB1L, PAX5, RP11-536C10.26, RP11-345K9.3, SMG5, MARCKSL1,
CEMIP2, EWSR1, FAM27E3, H2AP, PCDHA11, GAMTP2, NXPH1, ZDHHC11, GOLGA2P7, STX16-NPEPL1, PLCH1, AC002075.3, ESPNP, BTBD17, LA16C-3G11.7, CENPIP1, SLC26A2, ASXL1, NUTM2D, HERC2P10, POLR2J2, OR8B1P, PCDH8, CDH8, PHF2P2,
PHKA1P1, TBX10, ASCL5, OR51B5, RP11-756P10.1, EPCIP, SEMA3B, URB1, SUCLG2P4, PPFIBP1, RP11-308D16.2, AC243790.1, SUGP2, AL356585.1, AL356585.2, NUP58P1, PSPC1, OR51B4, ACIN1, BX004987.1, ADGRF5P2, AC012512.1, KLC1, CYTH2, TMTC2
